Organism: Homo sapiens
Source: Harmonizome dataset HMDB Metabolites of Enzymes
Set type: metabolite
Association: protein-metabolite associations by manual literature curation
Measurement: association by literature curation

Genes (34):
- PNLIPRP2 (pancreatic lipase related protein 2 (gene/pseudogene))
- SLC27A1 (solute carrier family 27 member 1)
- CETP (cholesteryl ester transfer protein)
- MOGAT1 (monoacylglycerol O-acyltransferase 1)
- MGLL (monoglyceride lipase)
- PLB1 (phospholipase B1)
- LIPA (lipase A, lysosomal acid type)
- APOC3 (apolipoprotein C3)
- APOB (apolipoprotein B)
- P4HB (prolyl 4-hydroxylase subunit beta)
- CEL (carboxyl ester lipase)
- CPT1A (carnitine palmitoyltransferase 1A)
- MTTP (microsomal triglyceride transfer protein)
- LIPE (lipase E, hormone sensitive type)
- LPL (lipoprotein lipase)
- CES1 (carboxylesterase 1)
- APOA5 (apolipoprotein A5)
- DGAT1 (diacylglycerol O-acyltransferase 1)
- CD36 (CD36 molecule (CD36 blood group))
- PNPLA4 (patatin like domain 4, phospholipase and triacylglycerol lipase)
- APOA1 (apolipoprotein A1)
- CPT2 (carnitine palmitoyltransferase 2)
- DGAT2 (diacylglycerol O-acyltransferase 2)
- APOE (apolipoprotein E)
- LIPG (lipase G, endothelial type)
- MOGAT3 (monoacylglycerol O-acyltransferase 3)
- PNPLA3 (patatin like domain 3, 1-acylglycerol-3-phosphate O-acyltransferase)
- PNLIP (pancreatic lipase)
- CPT1B (carnitine palmitoyltransferase 1B)
- MOGAT2 (monoacylglycerol O-acyltransferase 2)
- APOA4 (apolipoprotein A4)
- PNLIPRP1 (pancreatic lipase related protein 1)
- LIPC (lipase C, hepatic type)
- LIPF (lipase F, gastric type)

Gene list: TG(22:2(13Z,16Z)/18:4(6Z,9Z,12Z,15Z)/22:6(4Z,7Z,10Z,13Z,16Z,19Z))
Link: http://www.hmdb.ca/metabolites/HMDB54589
